Organism: Homo sapiens
Source: Enrichr library DisGeNET
Set type: genes associated with a disease
Resource: https://www.disgenet.org

Genes (10):
- ACAN (aggrecan)
- BDNF (brain derived neurotrophic factor)
- COMT (catechol-O-methyltransferase)
- DLGAP3 (DLG associated protein 3)
- MMP13 (matrix metallopeptidase 13)
- MMP3 (matrix metallopeptidase 3)
- SGCE (sarcoglycan epsilon)
- SLC1A1 (solute carrier family 1 member 1)
- SMAD3 (SMAD family member 3)
- TNF (tumor necrosis factor)

Gene set: Osteochondritis Dissecans
